Organism: Mus musculus
Source: miEAA, GO Annotations indirect mature

microRNAs (3):
mmu-miR-19a-3p, mmu-miR-30e-5p, mmu-miR-183-5p

microRNA set: coreceptor activity involved in Wnt signaling pathway (GO:0071936)
